Organism: Dictyostelium discoideum
Source: Gene Ontology annotations
Aspect: biological process
Evidence codes: IBA biological aspect of ancestor; IDA direct assay

Genes annotated directly (7):
- forH (actin binding protein): involved in, IBA
- forB (actin binding protein): involved in, IDA PMID:36897976; IBA
- forE (actin binding protein): involved in, IDA PMID:24331584; IBA
- forD (actin binding protein): involved in, IBA
- forF (actin binding protein): involved in, IDA PMID:24331584; IBA
- forA (actin binding protein): involved in, IBA
- forG (actin binding protein): involved in, IDA PMID:27821733

GO term: 'de novo' actin filament nucleation
The actin nucleation process in which actin monomers combine in the absence of any existing actin filaments; elongation of the actin oligomer formed by nucleation leads to the formation of an unbranched filament.
Identifier: GO:0070060
Parent terms: is a actin nucleation
